smooth muscle contraction
Xenopus tropicalis, Gene Ontology annotations

A process in which force is generated within smooth muscle tissue, resulting in a change in muscle geometry. Force generation involves a chemo-mechanical energy conversion step that is carried out by the actin/myosin complex activity, which generates force through ATP hydrolysis. Smooth muscle differs from striated muscle in the much higher actin/myosin ratio, the absence of conspicuous sarcomeres and the ability to contract to a much smaller fraction of its resting length.

Identifier: GO:0006939
Synonyms: visceral muscle contraction
Parent terms: is a muscle contraction
Child terms with annotated genes: phasic smooth muscle contraction (4); vascular associated smooth muscle contraction (3); gastro-intestinal system smooth muscle contraction (3)
Aspect: biological process
Evidence codes: IEA electronic annotation

Genes annotated directly: acts upstream of or within, IEA (6):
bdkrb2, htr1d, htr2b, htr7, htr7l, rock2

Further genes annotated to more specific terms (6):
- edn1 (endothelin 1)
- edn2 (endothelin 2)
- edn3 (endothelin-3)
- ptger3 (prostaglandin E receptor 3)
- sulf1 (sulfatase 1)
- sulf2 (sulfatase 2)
